# Posterior Reversible Encephalopathy Syndrome

Organism: Homo sapiens
Source: Harmonizome dataset DisGeNET Gene-Disease Associations
Set type: disease
Association: gene-disease associations curated from genetic association studies
Measurement: genetic association by data aggregation from genome-wide association and other genetic association studies

Genes (16):
AQP4, CRP, ALB, IL10, LAMC2, SLC2A9, TGFB1, SLC26A5, SLC2A6, VEGFA, SLC22A12, SMUG1, FLT3, CSF2, CABIN1, AVP

Link: https://www.disgenet.org/browser/0/1/0/C3160858
